adrenal carcinoma
Rattus norvegicus, Alliance of Genome Resources disease annotations

An adrenal cancer that is located in the cortex (steroid hormone-producing tissue) of the adrenal gland and that has material basis in abnormally proliferating cells derives from epithelial cells.

Identifier: DOID:3950
Synonyms: carcinoma of the adrenal gland
Parent terms: is a carcinoma; is a adrenal gland cancer
Evidence codes: IEA electronic annotation

Associated genes (1):
- Ptn (pleiotrophin): implicated via orthology, IEA based on PTN (Hsa)
